Therapeutic Target Database, successful target

Drugs by highest clinical status
Approved: Quizartinib (inhibitor); Zidovudine (binder); Gilteritinib (inhibitor); Midostaurin (inhibitor); Pacritinib (modulator); Pexidartinib (inhibitor); Intedanib (inhibitor); Ponatinib (modulator)
Approved (orphan drug): Lestaurtinib (modulator)
Phase 2: CDX-301 (inhibitor); TAK-659 (inhibitor); BMS-690514 (inhibitor); Famitinib (inhibitor)
Phase 1/2: FF-10101; SEL24; SEL-24 (inhibitor); HM43239; MK-2461 (inhibitor)
Phase 1: 4SC-203 (modulator); IMC-EB10; Ki23819 (inhibitor); FF-10101-01 (inhibitor); SKI-G-801; MRX-2843; AMG 427; KW-2449; FN-1501
Patented: Carboxamide derivative 4 (inhibitor); Pyridine derivative 18 (inhibitor)
Discontinued in Phase 2: Tandutinib (inhibitor)
Preclinical: MC-2001 (inhibitor)
Terminated: SU5614 (inhibitor); AG1295 (inhibitor)
Investigative: AKN-028 (inhibitor); IN1479 (inhibitor); N-[4-(3-amino-1H-indazol-4-yl)phenyl]benzamide (inhibitor); TCS-359 (inhibitor); 2-(3,4-dimethoxybenzamido)thiophene-3-carboxamide (inhibitor); Bis(5-hydroxybenzo[b]furan-2-yl)methanone (inhibitor); Bis(6-hydroxybenzo[b]furan-2-yl)methanone (inhibitor); Bis(5-aminobenzo[b]furan-2-yl)methanone (inhibitor); (benzo[b]furan-2-yl)-(1H-indol-2-yl)methanone (inhibitor); Bis(5-acetoxybenzo[b]furan-2-yl)methanone (inhibitor); G749 (inhibitor); Bis(benzo[b]furan-2-yl)methanone (inhibitor); (1H-indol-2-yl)(5-methoxy-1H-indol-2-yl)methanone (inhibitor); (1H-indol-2-yl)(6-methoxy-1H-indol-2-yl)methanone (inhibitor); (1H-indol-2-yl)(5-phenoxy-1H-indol-2-yl)methanone (inhibitor); Di(1H-indol-2-yl)methanone (inhibitor); (5-fluoro-1H-indol-2-yl)-(1H-indol-2-yl)methanone (inhibitor); (5-hydroxy-1H-indol-2-yl)(1H-indol-2-yl)methanone (inhibitor); 4-(4-aminophenyl)-1H-indazol-3yl-amine (inhibitor); AST-487 (inhibitor); GTP-14564 (inhibitor); PMID21982499C14k (inhibitor); Bis-(5-hydroxy-1H-indol-2-yl)-methanone (inhibitor); JNJ-28312141 (inhibitor); URMC-099 (inhibitor); PMID24900538C2c (inhibitor); PMID22765894C8h (inhibitor)

Function: Tyrosine-protein kinase that acts as cell-surface receptor for the cytokine FLT3LG and regulates differentiation, proliferation and survival of hematopoietic progenitor cells and of dendritic cells. Promotes phosphorylation of SHC1 and AKT1, and activation of the downstream effector MTOR. Promotes activation of RAS signaling and phosphorylation of downstream kinases, including MAPK1/ERK2 and/or MAPK3/ERK1. Promotes phosphorylation of FES, FER, PTPN6/SHP, PTPN11/SHP-2, PLCG1, and STAT5A and/or STAT5B. Activation of wild-type FLT3 causes only marginal activation of STAT5A or STAT5B. Mutations that cause constitutive kinase activity promote cell proliferation and resistance to apoptosis via the activation of multiple signaling pathways.
EC number: EC 2.7.10.1
Class: Kinase
Synonyms: Stem cell tyrosine kinase 1; STK1; STK-1; Receptor-type tyrosine-protein kinase FLT3; Fetal liver kinase-2; FLT-3; FLK2; FLK-2; FL cytokine receptor; CD135
Gene: FLT3
Target: Fms-like tyrosine kinase 3 (FLT-3)
